# negative regulation of ossification

Organism: Gallus gallus
Source: Gene Ontology annotations
Aspect: biological process
Evidence codes: IEA electronic annotation

Any process that stops, prevents, or reduces the frequency, rate or extent of ossification, the formation of bone or of a bony substance or the conversion of fibrous tissue or of cartilage into bone or a bony substance.

Genes annotated directly: involved in, IEA (14):
DLK1 RBPJ LRP4 SFRP1 SOX9 MEF2C CHSY1 TMEM53 GDF10 NOTCH1 ACVR1B HIF1A BMP3 SMAD6

Further genes annotated to more specific terms (8):
- PTK2B (protein tyrosine kinase 2 beta)
- BCOR (BCL6 corepressor)
- A0A8V0ZRY6
- RFLNA (refilin A)
- RFLNB (refilin B)
- FGF23 (fibroblast growth factor 23)
- AHSG (alpha 2-HS-glycoprotein)
- GREM1 (gremlin 1, DAN family BMP antagonist)

Identifier: GO:0030279
Synonyms: down regulation of ossification; down-regulation of ossification; downregulation of ossification; negative regulation of bone biosynthesis; negative regulation of bone formation
Parent terms: is a regulation of ossification; is a negative regulation of multicellular organismal process
Regulates: negatively regulates ossification
Child terms with annotated genes: negative regulation of bone mineralization (8)
